Organism: Homo sapiens
Source: Harmonizome dataset HuGE Navigator Gene-Phenotype Associations
Set type: phenotype
Association: gene-phenotype associations by automated GWAS curation
Measurement: genetic association by text-mining

Genes (17):
GNAS CD5 GSTM1 ABCB1 BCL2 FCGR3A GSTP1 MTHFR P2RX7 NFKB1 GSTT1 HLA-DRB1 GNB3 IL10 ATM TP53 TNF

Set: Leukemia, B-Cell, Chronic
